TEN
Homo sapiens, Harmonizome dataset CCLE Cell Line Gene Mutation Profiles

A immortal human endometrium-derived cell line cell that has the characteristics: So called clear cell carcinoma. Said c-erb2(+), cathepsin D(+), CA125(+). (Cell Line Ontology, CLO_0050884)

Set type: cell line
Association: gene-cell line associations by mutation of gene in cell line
Measurement: gene mutation by hybrid capture sequencing

Genes (147):
- CEP43 (centrosomal protein 43)
- GUCY1A2 (guanylate cyclase 1 soluble subunit alpha 2)
- TMEM200A (transmembrane protein 200A)
- AKAP6 (A-kinase anchoring protein 6)
- FN1 (fibronectin 1)
- DICER1 (dicer 1, ribonuclease III)
- ARNT (aryl hydrocarbon receptor nuclear translocator)
- ACOXL (acyl-CoA oxidase like)
- MLLT6 (MLLT6, PHD finger containing)
- CDC25C (cell division cycle 25C)
- ADGRG4 (adhesion G protein-coupled receptor G4)
- TP53 (tumor protein p53)
- MAML3 (mastermind like transcriptional coactivator 3)
- DST (dystonin)
- LCK (LCK proto-oncogene, Src family tyrosine kinase)
- CACNB2 (calcium voltage-gated channel auxiliary subunit beta 2)
- MYO3B (myosin IIIB)
- SULF2 (sulfatase 2)
- RANBP17 (RAN binding protein 17)
- NR1H2 (nuclear receptor subfamily 1 group H member 2)
- DYRK2 (dual specificity tyrosine phosphorylation regulated kinase 2)
- MYH9 (myosin heavy chain 9)
- TEX14 (testis expressed 14, intercellular bridge forming factor)
- PHIP (PHIP subunit of CUL4-Ring ligase complex)
- PLCG2 (phospholipase C gamma 2)
- PER1 (period circadian regulator 1)
- MGA (MAX dimerization protein MGA)
- FOXP1 (forkhead box P1)
- ROBO1 (roundabout guidance receptor 1)
- ATP11A (ATPase phospholipid transporting 11A)
- CTBP2 (C-terminal binding protein 2)
- MAP3K14 (mitogen-activated protein kinase kinase kinase 14)
- SORL1 (sortilin related receptor 1)
- CARD10 (caspase recruitment domain family member 10)
- VEGFC (vascular endothelial growth factor C)
- TSC1 (TSC complex subunit 1)
- ARID1A (AT-rich interaction domain 1A)
- WRN (WRN RecQ like helicase)
- AKAP12 (A-kinase anchoring protein 12)
- ZNF423 (zinc finger protein 423)
- PTK2 (protein tyrosine kinase 2)
- GUCY2F (guanylate cyclase 2F, retinal)
- EPHA6 (EPH receptor A6)
- FGF1 (fibroblast growth factor 1)
- PKN3 (protein kinase N3)
- CLK3 (CDC like kinase 3)
- KRAS (KRas proto-oncogene, GTPase)
- MCF2 (MCF.2 cell line derived transforming sequence)
- TRPS1 (transcriptional repressor GATA binding 1)
- RPN1 (ribophorin I)
- STK32C (serine/threonine kinase 32C)
- KAT6B (lysine acetyltransferase 6B)
- COL14A1 (collagen type XIV alpha 1 chain)
- STARD3 (StAR related lipid transfer domain containing 3)
- RAC1 (Rac family small GTPase 1)
- OBSCN (obscurin, cytoskeletal calmodulin and titin-interacting RhoGEF)
- MAPKAPK2 (MAPK activated protein kinase 2)
- RABEP1 (rabaptin, RAB GTPase binding effector protein 1)
- TYK2 (tyrosine kinase 2)
- RB1 (RB transcriptional corepressor 1)
- VHL (von Hippel-Lindau tumor suppressor)
- NUMA1 (nuclear mitotic apparatus protein 1)
- TAB1 (TGF-beta activated kinase 1 (MAP3K7) binding protein 1)
- RIMS2 (regulating synaptic membrane exocytosis 2)
- TPM3 (tropomyosin 3)
- ADAM28 (ADAM metallopeptidase domain 28)
- KIT (KIT proto-oncogene, receptor tyrosine kinase)
- HDAC1 (histone deacetylase 1)
- ETV1 (ETS variant transcription factor 1)
- RET (ret proto-oncogene)
- PAK1 (p21 (RAC1) activated kinase 1)
- CCN3 (cellular communication network factor 3)
- ITGA10 (integrin subunit alpha 10)
- PEAK1 (pseudopodium enriched atypical kinase 1)
- GRIA3 (glutamate ionotropic receptor AMPA type subunit 3)
- WNK3 (WNK lysine deficient protein kinase 3)
- GHR (growth hormone receptor)
- MET (MET proto-oncogene, receptor tyrosine kinase)
- RECQL4 (RecQ like helicase 4)
- RIPK3 (receptor interacting serine/threonine kinase 3)
- PML (PML nuclear body scaffold)
- GH1 (growth hormone 1)
- IL2RA (interleukin 2 receptor subunit alpha)
- NEK3 (NIMA related kinase 3)
- FBN1 (fibrillin 1)
- ADAMTS20 (ADAM metallopeptidase with thrombospondin type 1 motif 20)
- FASN (fatty acid synthase)
- ASTN1 (astrotactin 1)
- KAT6A (lysine acetyltransferase 6A)
- CLTCL1 (clathrin heavy chain like 1)
- PTEN (phosphatase and tensin homolog)
- MYLK (myosin light chain kinase)
- CREBBP (CREB binding lysine acetyltransferase)
- TTN (titin)
- PIK3CA (phosphatidylinositol-4,5-bisphosphate 3-kinase catalytic subunit alpha)
- DPYD (dihydropyrimidine dehydrogenase)
- TNFRSF9 (TNF receptor superfamily member 9)
- MAP3K1 (mitogen-activated protein kinase kinase kinase 1)
- ELF4 (E74 like ETS transcription factor 4)
- ATR (ATR checkpoint kinase)
- EIF3A (eukaryotic translation initiation factor 3 subunit A)
- PTCH2 (patched 2)
- LRP1 (LDL receptor related protein 1)
- GRK3 (G protein-coupled receptor kinase 3)
- STK31 (serine/threonine kinase 31)
- SS18L1 (SS18L1 subunit of BAF chromatin remodeling complex)
- STAT3 (signal transducer and activator of transcription 3)
- CASP4 (caspase 4)
- LRP1B (LDL receptor related protein 1B)
- TRPM6 (transient receptor potential cation channel subfamily M member 6)
- PXDN (peroxidasin)
- PRKDC (protein kinase, DNA-activated, catalytic subunit)
- NOTCH2 (notch receptor 2)
- STAT1 (signal transducer and activator of transcription 1)
- F8 (coagulation factor VIII)
- MAPKBP1 (mitogen-activated protein kinase binding protein 1)
- GLI1 (GLI family zinc finger 1)
- AAK1 (AP2 associated kinase 1)
- STK25 (serine/threonine kinase 25)
- ATRX (ATRX chromatin remodeler)
- ACACB (acetyl-CoA carboxylase beta)
- KMT2C (lysine methyltransferase 2C)
- SMG1 (SMG1 nonsense mediated mRNA decay associated PI3K related kinase)
- NUP214 (nucleoporin 214)
- RICTOR (RPTOR independent companion of MTOR complex 2)
- MAP3K9 (mitogen-activated protein kinase kinase kinase 9)
- MTOR (mechanistic target of rapamycin kinase)
- EIF2B5 (eukaryotic translation initiation factor 2B subunit epsilon)
- TNFRSF1B (TNF receptor superfamily member 1B)
- MMP8 (matrix metallopeptidase 8)
- TNFRSF11B (TNF receptor superfamily member 11b)
- HSP90B1 (heat shock protein 90 beta family member 1)
- PDE4DIP (phosphodiesterase 4D interacting protein)
- SPEN (spen family transcriptional repressor)
- CHD1 (chromodomain helicase DNA binding protein 1)
- BIRC6 (baculoviral IAP repeat containing 6)
- NACA (nascent polypeptide associated complex subunit alpha)
- TAF1 (TATA-box binding protein associated factor 1)
- NPR1 (natriuretic peptide receptor 1)
- TIE1 (tyrosine kinase with immunoglobulin like and EGF like domains 1)
- EGFR (epidermal growth factor receptor)
- DYRK4 (dual specificity tyrosine phosphorylation regulated kinase 4)
- TCF12 (transcription factor 12)
- FUS (FUS DNA/RNA binding protein)
- TRIM67 (tripartite motif containing 67)
- BMPR2 (bone morphogenetic protein receptor type 2)
- LRP2 (LDL receptor related protein 2)
